man
Homo sapiens, Harmonizome dataset GeneRIF Biological Term Annotations

Set type: biological term
Association: gene-biological term associations from literature-supported statements describing functions of genes
Measurement: association by literature curation

Genes (107):
- ADRB1 (adrenoceptor beta 1)
- ADRB3 (adrenoceptor beta 3)
- AHR (aryl hydrocarbon receptor)
- ALAS2 (5'-aminolevulinate synthase 2)
- APOL1 (apolipoprotein L1)
- APP (amyloid beta precursor protein)
- ATP1A3 (ATPase Na+/K+ transporting subunit alpha 3)
- BCL11B (BCL11 transcription factor B)
- BDNF (brain derived neurotrophic factor)
- BOC (BOC cell adhesion associated, oncogene regulated)
- BRCA2 (BRCA2 DNA repair associated)
- BTRC (beta-transducin repeat containing E3 ubiquitin protein ligase)
- CAV3 (caveolin 3)
- CD200 (CD200 molecule)
- CD200R1 (CD200 receptor 1)
- CD47 (CD47 molecule)
- CD79B (CD79b molecule)
- CDH1 (cadherin 1)
- CFTR (CF transmembrane conductance regulator)
- CLCN1 (chloride voltage-gated channel 1)
- CLEC9A (C-type lectin domain containing 9A)
- CLN6 (CLN6 transmembrane ER protein)
- CTNNB1 (catenin beta 1)
- CXCL12 (C-X-C motif chemokine ligand 12)
- CXCR5 (C-X-C motif chemokine receptor 5)
- CYP19A1 (cytochrome P450 family 19 subfamily A member 1)
- CYP2C9 (cytochrome P450 family 2 subfamily C member 9)
- CYP2E1 (cytochrome P450 family 2 subfamily E member 1)
- CYP3A4 (cytochrome P450 family 3 subfamily A member 4)
- DES (desmin)
- DSP (desmoplakin)
- EGFR (epidermal growth factor receptor)
- EIF5A2 (eukaryotic translation initiation factor 5A2)
- EPO (erythropoietin)
- ESR1 (estrogen receptor 1)
- F5 (coagulation factor V)
- FECH (ferrochelatase)
- FERD3L (Fer3 like bHLH transcription factor)
- FGF21 (fibroblast growth factor 21)
- FPR1 (formyl peptide receptor 1)
- G6PC2 (glucose-6-phosphatase catalytic subunit 2)
- GALNT2 (polypeptide N-acetylgalactosaminyltransferase 2)
- GBA1 (glucosylceramidase beta 1)
- GHRH (growth hormone releasing hormone)
- GHRL (ghrelin and obestatin prepropeptide)
- GJA1 (gap junction protein alpha 1)
- HMOX1 (heme oxygenase 1)
- HNF1B (HNF1 homeobox B)
- HPS5 (HPS5 biogenesis of lysosomal organelles complex 2 subunit 2)
- HRAS (HRas proto-oncogene, GTPase)
- HSD17B4 (hydroxysteroid 17-beta dehydrogenase 4)
- IL15 (interleukin 15)
- IL15RA (interleukin 15 receptor subunit alpha)
- JAK2 (Janus kinase 2)
- KLK3 (kallikrein related peptidase 3)
- LCN2 (lipocalin 2)
- LORICRIN (loricrin cornified envelope precursor protein)
- MBL1P (mannose binding lectin 1, pseudogene)
- MIR212 (microRNA 212)
- MT-TK (mitochondrially encoded tRNA lysine)
- MTHFR (methylenetetrahydrofolate reductase)
- NCAM1 (neural cell adhesion molecule 1)
- NMS (neuromedin S)
- NOTCH3 (notch receptor 3)
- NPY (neuropeptide Y)
- NR3C1 (nuclear receptor subfamily 3 group C member 1)
- NR3C2 (nuclear receptor subfamily 3 group C member 2)
- P2RY2 (purinergic receptor P2Y2)
- PARP1 (poly(ADP-ribose) polymerase 1)
- PER2 (period circadian regulator 2)
- POLG (DNA polymerase gamma, catalytic subunit)
- POU1F1 (POU class 1 homeobox 1)
- PRKAG2 (protein kinase AMP-activated non-catalytic subunit gamma 2)
- PRKAR1A (protein kinase cAMP-dependent type I regulatory subunit alpha)
- PROK2 (prokineticin 2)
- PROKR2 (prokineticin receptor 2)
- PROP1 (PROP paired-like homeobox 1)
- PROS1 (protein S)
- PTX3 (pentraxin 3)
- REN (renin)
- RUNX1 (RUNX family transcription factor 1)
- SCN5A (sodium voltage-gated channel alpha subunit 5)
- SDHC (succinate dehydrogenase complex subunit C)
- SIRPA (signal regulatory protein alpha)
- SLC1A2 (solute carrier family 1 member 2)
- SLC1A3 (solute carrier family 1 member 3)
- SLC34A3 (solute carrier family 34 member 3)
- SLC40A1 (solute carrier family 40 member 1)
- SLC5A9 (solute carrier family 5 member 9)
- SLC6A2 (solute carrier family 6 member 2)
- SLC6A4 (solute carrier family 6 member 4)
- SPACA1 (sperm acrosome associated 1)
- SPAG16 (sperm associated antigen 16)
- SPATA16 (spermatogenesis associated 16)
- SPO11 (SPO11 initiator of meiotic double strand breaks)
- STEAP1 (STEAP family member 1)
- STEAP2 (STEAP2 metalloreductase)
- TG (thyroglobulin)
- TGFBR1 (transforming growth factor beta receptor 1)
- TGFBR2 (transforming growth factor beta receptor 2)
- TIMM8A (translocase of inner mitochondrial membrane 8A)
- TJP1 (tight junction protein 1)
- TSHR (thyroid stimulating hormone receptor)
- TTR (transthyretin)
- VEGFA (vascular endothelial growth factor A)
- VHL (von Hippel-Lindau tumor suppressor)
- WT1 (WT1 transcription factor)
